Organism: Dictyostelium discoideum
Source: Gene Ontology annotations
Aspect: molecular function
Evidence codes: IBA biological aspect of ancestor; IEA electronic annotation

Genes annotated directly (1):
- DDB_G0290089 (hypothetical protein): enables, IEA; IBA

GO term: malonyl-CoA decarboxylase activity
Catalysis of the reaction: malonyl-CoA = acetyl-CoA + CO2.
Identifier: GO:0050080
Parent terms: is a carboxy-lyase activity
